Organism: Caenorhabditis elegans
Source: WormEnrichr library GO Molecular Function AutoRIF
Set type: genes linked to the term through PubMed papers that mention both

Genes (39):
F15E6.3, spn-4, fbf-2, tra-2, cgh-1, rnp-8, gld-1, gld-4, rme-2, gld-2, pab-1, ain-1, fem-3, ain-2, oma-2, hmr-1, daf-16, cdk-1, pos-1, lin-41, tiar-2, msp-152, fust-1, gld-3, dpy-5,
unc-75, neg-1, pup-2, skn-1, hsp-90, egg-1, sir-2.1, parp-1, oma-1, ccr-4, smo-1, sup-26, flp-18, meg-1

Gene set: poly(A) binding (GO:0008143)
